Structure: prosomere 1
Species: Mus musculus
Database: Alliance of Genome Resources curated wild-type expression
Identifier: EMAPA:36647
Parent terms: is a prosomere
Aspect: anatomical structure

Genes expressed here (25):
- Barhl1 (BarH like homeobox 1): (TS19, RNA in situ) PMID:16307728
- Aff3 (AF4/FMR2 family, member 3): (TS19, RNA in situ) PMID:24763282
- Lhx1 (LIM homeobox protein 1): (TS22, RNA in situ) PMID:12874124
- Enc1 (ectodermal-neural cortex 1): (TS22, RNA in situ) PMID:28958789; (TS19, RNA in situ) PMID:28958789; 1 more
- Rgs4 (regulator of G-protein signaling 4): (TS22, RNA in situ) PMID:23106268
- Dmrta2 (doublesex and mab-3 related transcription factor like family A2): (TS20, RNA in situ) PMID:41630050
- Bmp6 (bone morphogenetic protein 6): (TS19, RNA in situ) PMID:12874124
- Dmrtb1 (DMRT-like family B with proline-rich C-terminal, 1): (TS20, RNA in situ) PMID:41630050
- Wnt7b (WNT family member 7B): (TS19, RNA in situ) PMID:9232602
- Msx2 (msh homeobox 2): (TS20, knock-in reporter) PMID:12874124
- En1 (engrailed 1): (TS19, RNA in situ) PMID:22627282
- Pax7 (paired box 7): (TS22, RNA in situ) PMID:12874124
- Tcf3 (transcription factor 3): (TS20, RNA in situ) PMID:28958789; (TS19, RNA in situ) PMID:28958789
- Msx1 (msh homeobox 1): (TS22, knock-in reporter) PMID:12874124; (TS20, knock-in reporter) PMID:12874124
- Gad1 (glutamate decarboxylase 1): (TS24, knock-in reporter) PMID:22627282; (TS19, knock-in reporter) PMID:22627282
- Mest (mesoderm specific transcript): (TS19, RNA in situ) PMID:28958789
- Tcf12 (transcription factor 12): (TS19, RNA in situ) PMID:28958789
- Hes5 (hes family bHLH transcription factor 5): (TS20, RNA in situ) PMID:28958789; (TS19, RNA in situ) PMID:28958789
- Pax6 (paired box 6): (TS19, RNA in situ) PMID:9232602; (TS22, RNA in situ) PMID:12874124; 1 more
- Ezr (ezrin): (TS20, RNA in situ) PMID:15465499
- Neurod1 (neurogenic differentiation 1): (TS19, RNA in situ) PMID:28958789; (TS20, RNA in situ) PMID:28958789
- Myf5 (myogenic factor 5): (TS19, RNA in situ) PMID:19100730
- Wnt1 (WNT family member 1): (TS19, RNA in situ) PMID:12874124
- Gbx2 (gastrulation brain homeobox 2): (TS22, RNA in situ) PMID:12874124
- Ebf2 (early B cell factor 2): (TS20, RNA in situ) PMID:9211912
